Abnormal Renal Tubule Morphology MP:0002703
Mus musculus, Enrichr library MGI Mammalian Phenotype Level 4 2024

Set type: genes associated with a phenotype
Resource: http://www.informatics.jax.org/

Genes (62):
- a (nonagouti)
- Ampd2 (adenosine monophosphate deaminase 2)
- Aqp11 (aquaporin 11)
- Atp6v0a4 (ATPase, H+ transporting, lysosomal V0 subunit A4)
- Atp7a (ATPase, copper transporting, alpha polypeptide)
- Bdkrb2 (bradykinin receptor, beta 2)
- Cdkn1c (cyclin dependent kinase inhibitor 1C)
- Clmp (CXADR-like membrane protein)
- Col4a5 (collagen, type IV, alpha 5)
- Colec11 (collectin sub-family member 11)
- Dapk1 (death associated protein kinase 1)
- Dchs1 (dachsous cadherin related 1)
- Dlg5 (discs large MAGUK scaffold protein 5)
- Fan1 (FANCD2/FANCI-associated nuclease 1)
- Fat4 (FAT atypical cadherin 4)
- Fryl (FRY like transcription coactivator)
- Gdnf (glial cell line derived neurotrophic factor)
- Gne (glucosamine (UDP-N-acetyl)-2-epimerase/N-acetylmannosamine kinase)
- Hells (helicase, lymphoid specific)
- Hp (haptoglobin)
- Hspa5 (heat shock protein family A (Hsp70) member 5)
- Kcnj10 (potassium inwardly-rectifying channel, subfamily J, member 10)
- Lrrc8a (leucine rich repeat containing 8A VRAC subunit A)
- Mafb (MAF bZIP transcription factor B)
- Manba (mannosidase, beta A, lysosomal)
- Mep1a (meprin 1 alpha)
- Psap (prosaposin)
- Nedd4l (neural precursor cell expressed, developmentally down-regulated gene 4-like)
- Nek1 (NIMA (never in mitosis gene a)-related expressed kinase 1)
- Nf2 (neurofibromin 2)
- Nfat5 (nuclear factor of activated T cells 5)
- Nos1 (nitric oxide synthase 1, neuronal)
- Nphp1 (nephronophthisis 1 (juvenile) homolog (human))
- Nphp3 (nephronophthisis 3 (adolescent))
- Nphs2 (nephrosis 2, podocin)
- Pax2 (paired box 2)
- Pikfyve (phosphoinositide kinase, FYVE type zinc finger containing)
- Pla2g4a (phospholipase A2, group IVA (cytosolic, calcium-dependent))
- Pou3f3 (POU domain, class 3, transcription factor 3)
- Prdx6 (peroxiredoxin 6)
- Prickle1 (prickle planar cell polarity protein 1)
- Ptcd2 (pentatricopeptide repeat domain 2)
- Ptgis (prostaglandin I2 (prostacyclin) synthase)
- Ptgs2 (prostaglandin-endoperoxide synthase 2)
- Rrm2b (ribonucleotide reductase M2 B (TP53 inducible))
- Sgsh (N-sulfoglucosamine sulfohydrolase (sulfamidase))
- Slc12a1 (solute carrier family 12, member 1)
- Slc7a9 (solute carrier family 7 (cationic amino acid transporter, y+ system), member 9)
- Xdh (xanthine dehydrogenase)
- Stat6 (signal transducer and activator of transcription 6)
- Tfcp2l1 (transcription factor CP2-like 1)
- THUMPD3-AS1
- Tlr4 (toll-like receptor 4)
- Tmem218 (transmembrane protein 218)
- Trpv1 (transient receptor potential cation channel, subfamily V, member 1)
- Trpv5 (transient receptor potential cation channel, subfamily V, member 5)
- Umod (uromodulin)
- Uox (urate oxidase)
- Uros (uroporphyrinogen III synthase)
- Wnt9b (WNT family member 9B)
- Wwtr1 (WW domain containing transcription regulator 1)
- ZNG1A
